cholesterol transport involved in cholesterol storage
Mus musculus, Gene Ontology annotations

The directed movement of cholesterol into cells that is part of their accumulation and maintenance.

Identifier: GO:0010879
Parent terms: is a lipid transport involved in lipid storage; is a cholesterol transport; part of cholesterol storage
Aspect: biological process
Evidence codes: IBA biological aspect of ancestor; ISO sequence orthology

Genes annotated directly (1):
- Stard4 (StAR related lipid transfer domain containing 4): involved in, IBA; ISO
